Organism: Caenorhabditis elegans
Source: Alliance of Genome Resources disease annotations
Evidence codes: IEA electronic annotation

Associated genes (3):
- cln-3.1 (Battenin): implicated via orthology, IEA based on CLN3 (Hsa)
- cln-3.3 (Battenin): implicated via orthology, IEA based on CLN3 (Hsa)
- cln-3.2 (Battenin): implicated via orthology, IEA based on CLN3 (Hsa)

Disease: retinitis pigmentosa 101
A retinitis pigmentosa charaterized by macular edema, mild intraretinal pigment migration, and eventual widespread retinal atrophy that has material basis in compound heterozygous or homozygous mutation in the CLN3 gene on chromosome 16p12.
Identifier: DOID:0061299
Synonyms: RP101
Parent terms: is a autosomal recessive disease; is a retinitis pigmentosa
